# SP110 (SP110 nuclear body protein)

Organism: Homo sapiens
Source: ChEA3 tissue library, adipose
Content: genes co-expressed with the factor in samples of this tissue

Co-expressed genes (300):
VDAC1P8, HDAC9, ENTPD1, GRIN2A, STX3, TRIM38, ZNF333, HAUS5, TNFSF13B, MON1B, ZNG1E, PCSK6, TIAL1, CDC42SE1, CD3G, CCR4, TBR1, RSRC1, CD226, MTTP, EFCAB11, CDC42SE2, TMEM144, MPZL3, ZNF836,
GRM3, CCDC180, SLITRK5, C16orf54, LRRC37A, SUZ12P1, ZNF546, SRSF6, TRIM56, ADNP, ALG14, PIGR, FMR1, KCNMB1, ERCC4, ZNF286B, RGS9, LLNLF-187D8.1, EFR3B, FILIP1, ZNF652, B3GAT2, DCLRE1C, RBM41, CTD-2062F14.2,
TRIM72, MS4A2, SULT1A1, BCDIN3D, CDKL1, SCYL3, ZBTB20, PRKAB1, PGBD4, SUSD6, LANCL3, MIA2, CELF5, STK31, ZNF100, KCNJ15, SLX4IP, RPGRIP1, ELAVL3, NCAM1, ABCD4, GBP1P1, KCNJ3, PPIAL4G, PCDHB1,
RNASEH2B, CYCSP35, ZNF66, SLC60A2P1, SPATA17, GPATCH2, CPNE5, FGF8, CACNA1A, FAM76A, PPM1N, AC091493.1, RP11-43P5.1, ZNF527, CD47, DPP6, NAALADL2, CNKSR2, RP4-569D19.5, PARD6B, PAK3, GPR35, MS4A10, WNT3, RAD52,
SPATA4, EMX2, ZNF578, ZNF70, RP11-38O23.4, SYT12, SYCP3, RAD51C, UBTFL9, BTBD9, PDE11A, ACVR2A, SLC25A48, FGF18, ZNF280B, PRDM1, PRRT2, GDPGP1, SLC26A4, ICA1L, SDC3, SLC30A7, BCORP1, GJD2, SRGAP2B,
MARVELD2, RPS3AP46, ATP2C2, GPR85, RP11-628J14.1, ZNF268, INTS6, CELF4, HMGN1P14, ZNF506, VRK3, KCNMB4, CEBPZOS, PPIL6, SHISA2, SHOX, PCNX2, CFAP157, TPH1, PLD5, PIGX, MYO15A, RIPPLY3, RPS2P45, LINC00431,
CEP41, RIC3, NHLRC2, MARVELD3, RP11-93O17.2, STRIP2, BROX, ZNF284, RP11-473P24.2, COL19A1, KIAA1210, TNFRSF13C, NMD3, DNMT3A, AC002429.5, SLC15A1, PCDHB9, HAUS3, ANO5, TOX4, RP11-334E6.2, HNF1B, SLFN13, SCUBE1, KAT7,
SAMD12, AFMID, MMACHC, STAG2, B3GALT1, TTC39C, ENO4, FAM234B, OR7E126P, MIR1915HG, HACE1, SFI1, ACSL6, PHIP, MYO3B, RP11-350G24.2, STXBP4, SUGT1P1, ASAP1, CYP2G1P, CDH7, ADRB1, MYOG, DNASE1, U2AF1L4,
RP11-480O10.2, PIAS2, CCNI2, PCDH17, ACVR2B, PRCP, COA6, RUNX3, RP11-354K4.1, DR1, RSKR, ANK3, MIR9-1HG, CCR6, SERPINB9, KXD1, GINS4, ASB15, CNR2, PXMP4, NCALD, MALT1, DPF3, PRKN, ADH6,
ZSWIM1, RAD54L2, LRRC4C, RAP2C, RP11-217O12.1, TAT, RP11-680E19.1, SENP2, HINFP, SLC41A2, BTNL8, ZNF688, SERAC1, ANKS1B, KBTBD7, BIRC3, ZNF414, SHROOM1, SYT14, VAMP2, TIMM50, GPR171, AC000367.1, SLCO3A1, MTHFD2P1,
HEPACAM, CTSLP2, RP5-994D16.11, APOBEC3D, FAM110D, MAFF, DCUN1D3, AC073055.2, IFT88, STPG2, CPEB1, ZNF570, FAM74A4, MOGAT3, XKR4, WDR36, ATP8A2, ARHGAP44, USP49, LTB4R, KAT8, EGLN3, EFNA5, ZDHHC2, FANCD2,
FAM110B, PITX1, TP53TG3D, GABBR2, RPS7P1, LRRC69, NUDT6, AOC1, NTNG1, FBXO21, MIMS1, CRB1, RBM23, CENPUP2, ATXN7, USF1, TRIM59, PTGIR, METTL2A, GANC, PDGFA, CTD-2369P2.10, WDR31, MEMO1, BRD7P1
